# regulation of neuron differentiation

Organism: Sus scrofa
Source: Gene Ontology annotations
Aspect: biological process
Evidence codes: IBA biological aspect of ancestor; IEA electronic annotation; ISS sequence or structural similarity

Any process that modulates the frequency, rate or extent of neuron differentiation.

Genes annotated directly (4):
- ID2 (inhibitor of DNA binding 2): acts upstream of negative effect, ISS
- NREP (neuronal regeneration related protein): involved in, IBA
- A0A5G2RBJ3: involved in, IBA
- CASZ1 (castor zinc finger 1): involved in, IBA

Genes annotated directly: involved in, IEA (5):
BIN1 FGF20 METTL14 MOSMO NLGN1

Further genes annotated to more specific terms (53):
BRINP3 BEND6 PROX1 MAP3K13 FGFR1 KCTD11 SIX3 MEF2C IMPACT MED1 CNTN4 EDNRB DISP3 GDPD5 LRRK2 HES5 NEUROD1 SOX9 POU4F2 DLX1 TRIM32 HES1 BRINP1 CDK5RAP2 ADRA2C
ZC4H2 PCP4 HEY1 NCOA1 NKX2-5 DLX2 HEYL F1RTW1 BRINP2 DTX1 SOX11 SIN3A SFRP1 ATOH1 TUNAR ARHGEF2 ASCL1 ZEB1 NEUROG1 CPNE1 CALR SFRP2 RHOA PTBP1 BMP7
SHH NEUROD2 WNT3A

Identifier: GO:0045664
Parent terms: is a regulation of cell differentiation
Regulates: regulates neuron differentiation
Child terms with annotated genes: regulation of neuron maturation (3); regulation of mechanoreceptor differentiation (3); negative regulation of neuron differentiation (22); positive regulation of neuron differentiation (29); regulation of photoreceptor cell differentiation (3); regulation of amacrine cell differentiation (3); regulation of dopaminergic neuron differentiation (4); regulation of forebrain neuron differentiation (1)
